# positive regulation of telomerase RNA reverse transcriptase activity (GO:1905663)

Organism: Homo sapiens
Source: miEAA, GO Annotations indirect mature

microRNAs (82):
- hsa-let-7c-3p
- hsa-let-7f-5p
- hsa-miR-1-3p
- hsa-miR-103a-3p
- hsa-miR-107
- hsa-miR-1224-3p
- hsa-miR-1229-3p
- hsa-miR-124-3p
- hsa-miR-1260b
- hsa-miR-1296-5p
- hsa-miR-1323
- hsa-miR-140-3p
- hsa-miR-141-3p
- hsa-miR-146b-5p
- hsa-miR-15a-5p
- hsa-miR-15b-5p
- hsa-miR-16-5p
- hsa-miR-18a-3p
- hsa-miR-18b-3p
- hsa-miR-191-5p
- hsa-miR-195-5p
- hsa-miR-197-3p
- hsa-miR-204-5p
- hsa-miR-211-5p
- hsa-miR-2110
- hsa-miR-2115-3p
- hsa-miR-221-3p
- hsa-miR-222-3p
- hsa-miR-27b-3p
- hsa-miR-302a-5p
- hsa-miR-30c-5p
- hsa-miR-3147
- hsa-miR-3150a-3p
- hsa-miR-3156-5p
- hsa-miR-3185
- hsa-miR-340-5p
- hsa-miR-3529-3p
- hsa-miR-361-5p
- hsa-miR-3613-3p
- hsa-miR-374a-3p
- hsa-miR-424-5p
- hsa-miR-4425
- hsa-miR-4446-5p
- hsa-miR-4450
- hsa-miR-4477a
- hsa-miR-450a-2-3p
- hsa-miR-4539
- hsa-miR-4641
- hsa-miR-4709-3p
- hsa-miR-4724-5p
- hsa-miR-4755-5p
- hsa-miR-4786-3p
- hsa-miR-497-5p
- hsa-miR-5006-3p
- hsa-miR-539-5p
- hsa-miR-548aa
- hsa-miR-548ap-3p
- hsa-miR-548as-3p
- hsa-miR-548at-3p
- hsa-miR-548ay-3p
- hsa-miR-548c-3p
- hsa-miR-548o-3p
- hsa-miR-548t-3p
- hsa-miR-551b-5p
- hsa-miR-552-5p
- hsa-miR-5582-3p
- hsa-miR-570-3p
- hsa-miR-580-3p
- hsa-miR-615-3p
- hsa-miR-623
- hsa-miR-6763-5p
- hsa-miR-6782-3p
- hsa-miR-6810-5p
- hsa-miR-6832-3p
- hsa-miR-6838-5p
- hsa-miR-6857-5p
- hsa-miR-708-3p
- hsa-miR-7158-3p
- hsa-miR-7843-3p
- hsa-miR-877-3p
- hsa-miR-92a-3p
- hsa-miR-944
